Organism: Mus musculus
Source: CellMarker 2.0
Tissue: Lung
Condition: normal

Marker genes (3):
- Acta1 (actin alpha 1, skeletal muscle): single-cell sequencing (PMID 28886383)
- Dlk1 (delta like non-canonical Notch ligand 1): single-cell sequencing (PMID 28886383)
- Gata1 (GATA binding protein 1): single-cell sequencing (PMID 28886383)

Cell type: Lee et al.Cell.B, Lung
Cell Ontology: CL:0008019
Papers: Anatomically and Functionally Distinct Lung Mesenchymal Populations Marked by Lgr5 and Lgr6. Cell 2017 (PMID 28886383)
